Organism: Homo sapiens
Source: Enrichr library Rummagene signatures
Set type: gene sets mined from supplementary tables of open-access papers
Resource: https://rummagene.com/

Labelled up (33):
- ANKRD1 (ankyrin repeat domain 1)
- AREG (amphiregulin)
- CALHM6 (calcium homeostasis modulator family member 6)
- CD22 (CD22 molecule)
- CEACAM1 (CEA cell adhesion molecule 1)
- CEACAM5 (CEA cell adhesion molecule 5)
- CEACAM6 (CEA cell adhesion molecule 6)
- CEACAM7 (CEA cell adhesion molecule 7)
- CEP20 (centrosomal protein 20)
- CRYAB (crystallin alpha B)
- EPCAM (epithelial cell adhesion molecule)
- ERLIN1 (ER lipid raft associated 1)
- FGB (fibrinogen beta chain)
- GANAB (glucosidase II alpha subunit)
- GPNMB (glycoprotein nmb)
- HABP4 (hyaluronan binding protein 4)
- HIC1 (HIC ZBTB transcriptional repressor 1)
- MESD (mesoderm development LRP chaperone)
- MMP24 (matrix metallopeptidase 24)
- NTN4 (netrin 4)
- NUPR1 (nuclear protein 1, transcriptional regulator)
- OGFR (opioid growth factor receptor)
- PSG1 (pregnancy specific beta-1-glycoprotein 1)
- PSG3 (pregnancy specific beta-1-glycoprotein 3)
- PSG4 (pregnancy specific beta-1-glycoprotein 4)
- PSG6 (pregnancy specific beta-1-glycoprotein 6)
- PSG7 (pregnancy specific beta-1-glycoprotein 7)
- PSG8 (pregnancy specific beta-1-glycoprotein 8)
- PSG9 (pregnancy specific beta-1-glycoprotein 9)
- RGS19 (regulator of G protein signaling 19)
- TNFRSF14 (TNF receptor superfamily member 14)
- TPM4 (tropomyosin 4)
- VGF (VGF nerve growth factor inducible)

Gene list: PMC6317931-CAS-110-157-s006.xlsx-up-regulated genes-Unnamed 0
Study: PMC6317931
